Organism: Homo sapiens
Source: Harmonizome dataset DisGeNET Gene-Disease Associations
Set type: disease
Association: gene-disease associations curated from genetic association studies
Measurement: genetic association by data aggregation from genome-wide association and other genetic association studies

Genes (24):
SLC2A9 NOS1 DIO3 BCL2 ENO1 EDN1 NOS3 CYP1A1 ALDH2 RAB40B AVP ACAD8 AP5M1 PPP4C HAL CAV1 MYH9 MARK1 PON1 NOS2 DLK1 ADH1C TP53 RARA

Gene set: Hemorrhoids
Link: https://www.disgenet.org/browser/0/1/0/C0019112
